Organism: Homo sapiens
Source: Gene Ontology annotations
Aspect: molecular function
Evidence codes: EXP inferred from experiment; IDA direct assay; IEA electronic annotation

Genes annotated directly (2):
- LACC1 (laccase domain multifunctional purine nucleosidase 1): enables, IDA PMID:31978345; IEA
- PNP: enables, EXP PMID:9305964; IEA

GO term: guanosine phosphorylase activity
Catalysis of the reaction: guanosine + phosphate = alpha-D-ribose 1-phosphate + guanine.
Identifier: GO:0047975
Parent terms: is a purine-nucleoside phosphorylase activity
